PMC10164992-Table 4.xlsx-ERBB4 coalterations-Gene ERBB4
Homo sapiens, Enrichr library Rummagene kinases

Study: PMC10164992
Set type: gene sets mined from supplementary tables of open-access papers
Resource: https://rummagene.com/

Genes (972):
INHBA ZNF595 RSPO2 RASGEF1B ANAPC2 PRUNE2 BICC1 HAO1 OR10G8 FAM47B PTPN4 SMTN OPLAH PCDHB13 CASK MYO18A PEX1 MAX COL28A1 MMP9 USP17L17 PRSS1 TRIM51G VCAN GALNT17
PRB4 ARHGAP9 USP17L29 IL27 CEACAM1 PDHA2 PKN3 PLXNA1 OR5H2 SEZ6L2 ANK3 COL14A1 TEAD1 DHX34 TNFRSF1B CEP128 MUC16 FAM135B LRRC43 DOCK4 RYR3 GSTP1 RP1L1 ZNF878 ACTN2
SERPINB3 PCDHGA2 PDZRN3 SETBP1 SLC14A1 LRP4 ADCY8 ENTR1 CACNA1D RNF212 CEACAM6 KIF19 TENM2 SLCO1B3 ZGRF1 GPSM2 ANKRD35 PAX4 OR2J3 FAT4 CMTM1 ADAMTS5 FLNC NPY2R CPA6
TRIM77 SLC8A3 PBX2 COL4A2 ARHGAP17 NSUN2 COL7A1 RETNLB MSH4 INTS9 TMEM39B PEAK1 MS4A4E MMP16 USP17L4 CFB EIF1B PIK3CA ELAPOR1 ANO1 CELA2B PCDH15 ASXL3 MRI1 CTAGE6
SPRY1 PLEKHH2 MED13L NPC1L1 CNTN5 LAMA1 AJAP1 LRRK1 KMT2D MRPS30 PLXNA4 IARS1 SLC26A4 TTK SGCZ ARHGAP30 COX10 CLEC4A DNAH6 TRRAP PKD1L1 ROBO4 UFSP1 SAMD3 PRSS3P2
TRIM64C SATB2 TRIM49D2 CHRNB2 OR8H3 OR8H1 ZNF804B PTPRN FRMD6 NOVA1 TYW2 EBF1 SORCS1 SERPINB11 VWF GRIA4 DPP3 NPY5R SERTAD2 FAM47A CACNA1H CCDC150 USP17L2 LIFR ARHGEF6
ABCD2 CD33 USP17L30 SDC1 SLC7A13 TENT5A OR4K5 OS9 HTR2A FAM47DP PTPRB PKD2L1 CR1L FMN2 LDLRAD4 ZFAT DNAH9 MMP2 KIF2B ZNF708 DCT PUDP GPHRB CRACD ITGAX
CLNK LRRK2 DUSP6 TJP3 PCDHA10 CCR5 ARMCX5-GPRASP2 ENPP7 PRH2 OR4C46 CROT KIF2A MYO7B GAB1 PCDHGC3 DENND2B KMT2C MTNR1B TRIM49 BNC1 MYOCD F10 COPG1 SPEN MTHFD1L
CTNND2 MSLN UPK3B FSIP2 GCC2 CLCNKB CCDC74B CYFIP1 PKHD1 LY86 TGIF2LY PRRX1 ABCB1 LRP1 HK2 RRM1 OR8H2 OR56B1 ABCA13 CEP72 BCAN TRIM43 KDM6A LRRTM1 CYP2A7
LEPR MORN1 CILP2 ATR SLCO2B1 CENPC PLPPR5 WNT3A DOCK9 OR5T3 PCDH10 PDE10A NOL6 GIN1 ASPA DNAH10 PRB1 SVOP PCDHB1 PSMD12 CTAGE15 PSG8 PSG7 HRCT1 STK10
ANKRD55 RAB11FIP1 AQR HRH4 SYNE1 CNGB1 TMEM132E OR2AT4 SSC4D MTMR6 NEUROD6 MYH8 ANKHD1-EIF4EBP3 PIK3AP1 ZNG1F ANO4 ZNF490 PLD2 OR10G4 NFE2L2 MYH3 DNAH3 DOCK7 FEZ1 DYRK1B
PRH1 ERICH3 GRIA2 USP17L3 PRKCB THRA OR5H8 BAAT FAM169A RGS10 MFAP5 PSG4 ADAMTS12 PRDM9 ALKBH3 ZEB2 LRRC8C TUBB1 ARG1 DRP2 VCL SPATA31C1 VSTM2A MTMR11 PSG3
NUP210L GPR158 TMC7 TMEM132D NPR1 FHDC1 PRR23A SPTBN1 SPARC PTGS1 GET4 PRSS37 KCNK2 NFATC1 CFAP43 SCN2A GRPR COG5 RGS7 AFF2 FSCB NTRK1 GRM8 C8A ARID2
GPC6 USP17L20 MINDY3 PADI1 RHBDD1 CNMD RRN3 RAD54B RELT UTP18 IFI44 ZNF486 HGD WNT8B HSPG2 ZNG1A ATP8A2 KCNA4 GRIN2A CELA2A SLC5A9 BCL2L13 BEST3 CDH9 PIP
MFN2 ATP2B4 DRD2 ATP6V1A DDI2 ZNF722 ZNF652 AHNAK2 HUWE1 NR2C1 SCAF8 ITGAD IFNB1 ZNF629 CDK8 OLFML3 SERPINB13 TRIM49D1 PRB3 FBXW7 NOTCH4 HMCN1 PTCHD3 ADGRA3 USP17L15
SUSD3 HADHB FSTL5 LAMA2 NLRP3 WDR33 TMIGD1 TET2 TENM1 NUP210 MYO18B LRP12 IMPG1 PODXL2 PLOD2 KANSL1L SMCO2 PTH2R CNKSR1 MFSD6 SCYL2 ST8SIA4 SPATA31D1 TCAF1 ZFHX4
AARS2 LAYN PRB2 ZNF735 BBS9 SLC2A13 PDZRN4 USP17L1 CACNA1E CYP17A1 ST3GAL4 ATP9A MYLK3 ZAN PIEZO1 DYNC2I1 CALD1 NMUR2 ABCB5 NEB USP17L26 TMEM200A NBEAL1 PGLYRP4 MROH8
RAD9A TMC2 SPATA31A7 CYP11B2 USP17L21 TKFC PCLO RIN3 MAGEE1 SSMEM1 SPATA31A6 LRRC7 TSHZ3 PLCH1 DNAH5 KIF6 UAP1 ZBTB45 CNBD1 OR52K1 GRM3 MUC5B HORMAD1 ZFC3H1 AGRN
MUC17 CEACAM5 NUDT9 ATP2C1 IGF2BP3 HNRNPL USP17L22 TRIM27 DUS3L XIRP2 OR52L1 SURF6 PRDM7 ALPG BCLAF1 OR6K2 GUCY1A2 CSMD2 TPK1 AGL HRNR SLC9A6 CRB1 UNC13A PCDHGB8P
CDH2 CD163 MMP13 ARHGAP15 PMPCA PCDHB6 PRR23B THEMIS NUP160 GPHRA SYT14 ZNF732 TMEM67 ABCB4 PPP1R9A ODF2 APMAP DCHS1 CR1 MUTYH GABRG1 CYP11B1 MOXD1 USP17L19 PLXNB3
MNDA SLC22A2 OTOP2 NAALAD2 ZDBF2 PABPC4 MINAR1 MAGEB16 RORB IRF8 NTM SERAC1 CTAGE9 SLC35G4 FAP PCDHGA9 MROH9 RIPK3 NF1 USP17L12 NXF3 ACY3 CTAGE1 TANGO2 NLRP2
ATG4B NMD3 CDH17 ANKS1B RPS6KB1 SPATA31E1 ADAM2 OR4Q3 DKK1 SOWAHB SLC2A2 CPS1 OTUD4 ZNF407 ANPEP KIF5C OR2J1 PLG DDX46 SBSN PDE2A USP17L11 ZNF521 STAT5A SEMA3E
COX5B WDR13 DISC1 PGM5 GPATCH4 KHDRBS2 USP17L6P SLC7A7 PCDHB8 INPP4B EVC2 KCTD7 NCAPD3 KRI1 APC ROS1 ERN1 ADAR EYA4 SPATA31A5 SCN10A HDHD5 GOPC FAM171B CAPN6
ATG2A FLT4 LVRN RBM45 RIF1 TMPRSS4 COL6A2 FAM124A SCYL1 CTR9 NPSR1 RNASEH2A COL3A1 PPIL2 HSPA1A SEPTIN8 ATP10B DDX52 ITPRIPL2 USP51 MYO5C ZNF117 BMX USP17L8 HERC2
CSMD3 SHF ASB17 CPED1 RABGGTA CNTNAP2 SLAMF7 RTL9 COL4A1 NLRP7 TRIM64 HCK SPATC1 ZHX2 SEC61A2 NPAS4 OR4A15 OFD1 TRIM39 KCND3 APP SMOC2 SLC44A5 BEND2 XRN1
OR5M9 OR52K2 GZF1 HEPH RTTN PRKAR1B KRTAP27-1 USP17L27 SLC12A1 DIXDC1 AOAH METTL3 CCDC74A TCN2 CEACAM7 MBTPS2 CNGA1 PDCD2 SLCO1B7 SIRPG REV3L ABCC2 GPRASP2 ZNF728 MAML1
LAMA3 CA13 PLCG2 RBP2 ZNF235 KCNN2 MGAM PI4KA TNR SLC8A1 KIAA1217 CDH23 OR2J2 KIF2C SPTAN1 TGIF2LX GABPA OASL PCDHB4 ABTB2 ARID1B KRT25 USP17L5 PTPRJ KRTAP11-1
PRSS2 MKS1 CNTN3 ZFPM2 RUFY1 BNC2 CYP4F22 CYP2A13 FGFR1 OR4C15 B3GAT2 LY6K FGF23 ZNF726 TNS1 CEBPZ MORC1 AKAP9 NOD2 ZNF506 CYLD HS3ST3A1 DAB2 NRG3 P2RY2
PLEKHG3 CLCNKA SON HOXB6 ENPP2 USP38 FCSK PRRC2C KLF12 FRAS1 KIDINS220 MRTO4 OR10X1 CCDC181 GIMAP8 VIT EPHA8 NRXN1 POLR2H PMFBP1 GABBR1 CCDC28A ADGRL2 RRN3P2 ZMIZ1
EHD3 UBAP2 OR5H15 CASKIN2 C2CD2L ABITRAM RECQL5 VPS13A EFHB KCNJ3 GALNTL6 LAMC2 MYH1 FAM47C PALLD PANX3 ZNF90 ITGA4 UBE2A ZNF880 SPATA31A3 WIPF1 ZNG1C ANO5 OR10G9
CYP2A6 IVNS1ABP CYLC2 LRP1B POPDC1 HCRTR2 PTGIS TTN MYO16 ARHGEF2 TIAM1 TMTC1 FEZF2 PLK4 CLTC TP53 ALPK1 TBX15 CTAGE4 LUZP1 HFM1 SPATA31C2 FBN2 GPR139 MIA2
ARFGEF3 PLA2G4A OR6K6 ANKMY2 ALPP SERPINB4 AMPD1 GRIA3 SPTA1 PNPLA6 SPATA18 TRIM64B PSG6 SLC1A6 MS4A4A PDE1C PCDHA1 USP17L10 RHBDF2 PKMYT1 ACAN PTPRN2 DMD LY75-CD302 PGAM2
CD82 MLF2 BPIFC TUFT1 PSG1 NETO1 SRGAP1 PRR23C ZNF716 BRCA1 MITD1 PGK2 PARP9 NCOA4 MROH7 TJP1 ZFHX3 ZFP30 MYH10 HYDIN KIF26B CEP350 ZNF718 SPATA31A1 GRIN3A
TRIM49C AKAP13 TRO INTS3 PKHD1L1 PAK5 CDNF SNIP1 VSTM4 VPS13B ASAP3 CNTN2 BAALC SORCS3 PCDHB15 C8B SPACA1 CNTN4 PYHIN1 ANKHD1 SLCO1B1 FCER1A LAMC3 CTAGE8 KLHL27
TFCP2 SCN3A UBE4B KCTD16 SCN1A PCNX1 SLC35G5 PHF20L1 MRPS6 NSMF OR4A47 CHAT TMEM186 USP17L13 SPEF2 VPS50 IL36G GABRA2 SLC43A3 MRPL2 LY75 USP17L24 NLRP9 ZNG1B FAT1
ALG5 GPATCH8 STK31 PLK1 NAV3 RELN TLR4 MET SETD1A SORL1 RNF111 ENAM MAPK9 SLC35G3 DNAJC5B MUC2 USP17L25 SNTG1 IL24 USP17L28 TRIM49B RASEF NR1D1 OGDHL OR52L2P
TPD52 USH2A SLC35G6 TRIM43B ABCA6 IGDCC4 GPRC6A SIRPB1 CACNA1C TMPRSS11D ADGRL3 SETX FAM114A2 ADAM28 ZNF112 TRIM51 CD84 PPP2R2A ZNF679 PRSS3 UBA6 CD22 SLC5A8 OR5H1 ABHD2
CIP2A TCEANC2 TRPC7 SEPTIN1 GALNTL5 PCDHA13 ZNG1E STARD10 DHDDS PSG9 SORBS3 RFX5 CYP20A1 BIRC6 APOB RYR2 HELZ2 SLITRK4 SIGLEC6 USP17L7 OR2H2 SMC5 TOPBP1 PTPRZ1 CC2D1A
OR4X2 MAP7D2 BPI OR4A4P EIPR1 NR5A2 MSN LRP2 CNKSR2 CDH10 LAMA4 COMMD6 LNX1 ALPI ADCY9 HMOX1 USP17L18 FBXL7 ARHGAP31 TAS2R14 AK5 CMTR2
